# autoimmune myocarditis

Organism: Rattus norvegicus
Source: Rat Genome Database disease ontology annotations
Evidence codes: ISO sequence orthology

An autoimmune disease of cardiovascular system that is characterized by inflammation of the heart muscle.

Genes annotated directly (2):
- Ifnb1 (interferon beta 1): ameliorates, ISO PMID:15061762
- RT1-Ba (RT1 class II, locus Ba): exacerbates, ISO PMID:10364312

Further genes annotated to more specific terms (29):
Adipoq, Ager, Camp, Casp3, Casp8, Casp9, Cav1, Cav2, Ccl2, Cd28, Cd40, Fgl2, Foxp3, Grk2, Hamp, Hmgb1, Hspa5, Icam1, Il10, Il13, Il1rn, Il6, Kcna5, Myh6, Pparg,
Reg3b, Rorc, Rps6, Sirt1

Identifier: DOID:0080767
Parent terms: is a autoimmune disease of cardiovascular system; is a myocarditis
Child terms with annotated genes: Experimental Autoimmune Myocarditis (29)
